Organism: Mus musculus (genes given as human orthologs)
Source: Harmonizome dataset Allen Brain Atlas Adult Mouse Brain Tissue Gene Expression Profiles
Set type: tissue
Association: gene-tissue associations by differential expression of gene across tissues
Measurement: gene expression by in situ hybridization

High expression (1105):
ABCC6 RAB39B PUS3 ZNF382 CCL5 PPARA TXNDC17 STRA13 GTPBP4 PAN2 PGAP1 PKP4 DMXL2 FBXO48 CLCN2 PTPN1 CHN1 TATDN3 TMEM69 GUF1 POLD1 A3GALT2 MYH10 IFNGR2 ALDH3A1
GADD45G ATXN3 PCDHA13 CHAC2 OCEL1 NMUR2 MKRN2OS ISG20L2 LIPF SERPINA12 SLC49A4 SH2D6 PRKCE METTL5 TRMT1 WDR25 CLHC1 ANGPTL4 ATPAF2 GPR65 GPR3 ENTPD8 RDH12 SOX17 SLC22A2
ARHGEF28 GAL3ST2 PCDHGB1 STON1 BBS1 PRF1 SPATA33 MAP2K2 LARGE2 DUSP2 SERPINB13 OR52B2 OR4K1 NIPAL3 NFIB CBL ACYP1 METAP1 CDH16 C9orf43 ENPP4 SLC9B1 BECN1 IGSF1 NR0B2
OSBPL11 SH3TC2 PPP6C MAP3K2 SCP2D1 GJB4 TCEANC GBGT1 STXBP5 RALGPS1 KANK1 ZBED5 ATP5MC1 NUP210L MCTP1 NCKAP1 SLC38A5 LRRC25 MATCAP1 PSMA8 GPATCH8 RNF183 ANKRD17 ATF5 HNRNPU
LRRC15 SEMA3A CD19 GNPNAT1 NLGN3 IFT52 KRT17 AFG1L MLLT11 MARCHF11 ROCK2 FBXO47 ASTL MED9 GKN1 TMED7 TENT4B AMBP CLEC4A VAC14 HEPHL1 ITGB3BP LRCH4 C1QTNF3 GDF15
MAMSTR RIPOR3 MYDGF OSTN SLCO4C1 SLC39A2 XRCC2 QRFPR STON2 DDX6 ORMDL2 HOXD13 WNT5B LTBP1 GPRC5A CSN3 PSME3 FTMT PIERCE1 CCL13 KCNG2 H3C15 DHX9 TGDS CHST6
CST6 CCAR1 DDR2 MRGPRD CKLF NSUN3 ZDHHC11 PNPLA5 FGFBP1 INTS10 COX15 MED21 PLPBP ZNHIT2 HES1 SLC45A2 DUT ERI1 TMEM87A STXBP5L CD274 INHBC SLC25A21 HOXB4 TDRD6
R3HDML RABIF STX7 SMIM7 BET1 TOMM40 PRR15L VGLL1 COX7A1 ETFBKMT LRIT1 FBXL3 ADCK5 MRE11 HAT1 HHATL SLC25A14 MTMR6 TBC1D12 CATSPERD POLR1H PLCH1 TFPI2 CYP2C18 SCYL3
EMC2 CDKN3 KPNA7 SLC37A4 AQP8 SERPINA5 TMEM82 PTX4 CYSLTR2 TMEM127 TARBP2 TEKT3 SPTAN1 RABGAP1 LYZL1 CEACAM19 ASPM MMP21 DCSTAMP GBP2 RBM45 ZNF266 TIPE1 KCND1 ADAMTS7
SLC24A4 WDR33 EMP1 CIMIP5 ZNF778 MXD4 TRAPPC3L LAS1L GULP1 SMNDC1 OR1Q1 IL5RA ALKBH1 PPP1R35 ZNF518A BRF2 ARPC1A ENDOG COPZ1 TAFA2 CERS3 TCF15 SLC13A1 C18ORF21 PM20D2
BDNF SBF2 ELF3 MDC1 OC90 CENPO TUBGCP5 PTPRH SLC44A5 CHMP6 TAAR6 CNTN1 RIMS4 RAB26 KCNK9 KCNJ6 ARRDC5 CSPP1 SLCO1A2 FUT9 CPSF1 PGGHG AP1M2 NIPSNAP1 FCER1G
TM9SF3 PCNX4 COG3 ARMC8 TMEM202 ZNF14 CFAP299 HAS2 DUOX1 MEI4 PSME4 SLC35D2 TAFA4 ACVR1C SPATA25 NLGN1 CRIP1 PCDHA2 IGF1 ST3GAL5 ARHGAP42 FAR1 OR1I1 ERBB3 FIGLA
ADCK1 PIK3AP1 PCNX2 VSTM2B RNF34 C12orf60 DNAJC19 CCNYL1 QSOX2 PIK3C2A CCDC73 KIAA0040 TMEM126A ASB15 ACSL4 C8orf58 OR13J1 PRKX SP6 KIAA0825 OR1N2 UBE2K BAIAP2L2 SELPLG TAP2
FAM180A TTLL6 ACTL6A ACBD4 CCDC120 TBC1D14 SLC35F1 AMPD1 C7 CD180 P2RY1 TBC1D30 IPO5 NXPE4 SEMA3G HAS1 TFF3 GNPTAB NEUROG2 RAPSN CS CTLA4 PCSK5 FUT7 CSNK1G1
SETDB2 RANBP9 SUN3 PRND S100A4 CALR3 HOXA6 NCKAP1L ANKS3 IQCF1 GZMA CDH13 GDPD4 CYP2C9 GRK5 LDLRAD3 SF3B2 DNAL1 DLX4 TICAM1 ALX3 PTPRG PPP1R3B CCDC175 ATP13A1
ASB11 TNIK DDIT3 CHST9 PARP1 ZNF667 MARK4 UBE2U SLC60A1 SLC12A1 C11orf91 CCER1 EGFL6 IPO11 BANK1 KLHL18 ARL13A IL4I1 DENND1A ZDHHC16 PCK1 DHRS9 GCAT SYNGR1 DYNLL1
FAM161A SLC3A2 FCN1 CLPB NIPA2 RASGEF1A WDR17 BICDL2 CFP FTCD REST PI4K2B IL36A RASL12 HLA-A PLB1 USP37 SERAC1 CPSF4L BST1 SFRP4 TDRD7 KAT2A SH3GLB2 C20orf173
FSCN2 KRT75 ZFP2 CCN3 STARD5 KLHL27 TFAP2E OR2T6 STMND1 MTF2 SOX5 H2BW2 SPATA16 FBXL14 PSMB4 GK2 HEBP2 DDX18 CLRN3 DNAH10 NOXRED1 ZBTB41 RGS14 HOOK1 TP53I13
ADAMTS13 IDS DDX3Y OR8H1 CHRNA10 CSDE1 HARS2 ZMAT1 KYAT1 PRDX2 TNFAIP3 IL5 ALPK1 SORCS2 PDE4A DYM ING5 LDHA STRA8 ATP10B FIS1 FKTN EPHX2 ANKDD1B CHRNA2
CEP95 SEMA4B RUFY4 TSPAN31 MFAP5 NAA25 SIRPB1 L3HYPDH SLC35A3 BFSP2 TNN WNT7A HSPBP1 CLDN19 GSTM1 HILPDA TATDN1 MAS1 RHOF METTL8 DYDC2 GTPBP2 SNCA GNPDA2 GABRR2
ZNF518B BMERB1 ISLR2 BMP3 POLR1D AFM PPP1R3D ATG9B CD3D FER1L5 TRANK1 ANKRD39 PDE1A MAT2A IP6K1 NCOA3 ZBTB33 GRIP1 ZMYM2 CALN1 SNX8 LY9 KRT82 WIF1 SNX14
BCORL1 EFHC2 PRG3 TAS2R31 CABIN1 DDX50 DLG2 FAM76A RNF103 FAM3C ZC4H2 ESR2 PTER TAF5L RBP3 GRK3 ZNF865 GTF2H3 OR4K5 PRNP APH1A VSIG2 GLRA2 FRZB ADPRM
TMEFF1 MLANA ZNF428 ITGB1BP2 MYO3A HACL2 B4GALT3 AIPL1 AK5 B3GNT3 DNM1 PLPP7 EIF2S1 FBXL19 LTO1 MYCBP RNF20 CREG2 NDNF SLC22A14 CRY1 THRA NUBPL ZNF174 UBE2Z
MATN2 TMEM245 GPD1 SYNE4 SYCP3 KIF21B ARHGAP1 RAB2A KIAA1328 TM4SF20 NHP2 UXS1 UNC80 SMTN SLC35F3 ELP4 SSMEM1 TICRR TINAGL1 GRB2 ATP4B DCAF13 BTBD16 C5orf63 NME6
PPIL6 POLR2D NDST3 CNGB3 THPO DEUP1 ACOT4 PM20D1 GNRH1 CACNG1 SIT1 MAN1C1 LRP4 OR1B1 TOR2A BNC1 METTL1 TAS2R42 NEIL2 RAPGEF1 TM2D2 ASNSD1 TUFM CEP89 COX19
SNTA1 IL31RA UBE2D3 PSMB6 NMT2 SCRT2 ZNF182 TMEM181 UVSSA SCRN3 RBM19 CCND2 ISM1 PORCN TRAF1 CD22 JARID2 SAFB BMP2 OGFOD2 OXTR NAGK SLC43A3 ODAD2 PGLS
THEMIS LMAN1L KRT15 PKN1 SENP6 PLIN3 LYPLAL1 QRICH1 UTS2B MIA3 LDB1 ZFP69 CD68 PCDHA1 FCHO2 LTK LRP12 TBPL1 SFXN3 KPNA3 NYNRIN DNAJA4 BRWD1 HYAL4 HIVEP3
ARID5A PMPCA CUZD1 GDPD5 RHOH DHFR XKR4 TEX264 YPEL1 LRRD1 CDH17 SLC25A29 CDADC1 IFI16 ZNF697 TYK2 ADIPOQ CD177 SCUBE2 MAPK12 SCAMP5 AKAP14 RAPGEF5 PRKCG BDP1
ZFYVE26 ZNF729 TPO VIT TSHR AVL9 SCN3A SIX5 WNT3 ATG4A SAR1B AKAP8 RANBP17 SETD5 PDGFC HMOX1 KCNJ3 ZNF503 FAM227B LRRTM4 NIN GEMIN6 TNFAIP2 NTAQ1 PRPH2
MED22 AANAT TIA1 LBX1 ARPC3 CHRDL1 PDZD8 DOCK8 CNTNAP4 EFHC1 TYW5 LAMA4 EIF4B CA1 PLA2G4D PPTC7 RAB44 CHST7 RBM14 KIF2B LNX2 PRKCA HECTD4 ANO4 FOSL2
GXYLT1 OR5I1 OTUB2 PTBP2 GCFC2 KNTC1 CYB5R2 KIAA0753 NRROS GABPA FTSJ3 GTF2A1 C9orf40 SH2D5 TIMD4 RAPGEF6 CRKL SYF2 SMPD1 KCNH6 SPOCK1 DHX40 RASEF ZMYND15 MFGE8
RPL15 WIPI2 PGAM1 FAM220A DOCK3 NEK7 ZFR FGF2 MOV10 FBXW5 PPFIBP1 B3GAT1 SLC40A1 STAT2 APOLD1 FAIM GPR152 ZNF408 ARL16 OR1L8 LIPT1 RSPO1 LIN7A EPPIN NRAP
PGLYRP3 HEATR5B TDRD1 SLC35D4 ETFB HMCN1 CCDC27 LMX1B BIRC6 SRSF9 GP1BA CTRC AKR1C3 TAS2R60 CHST4 PSMB5 RGS7BP ATP6V0C MBD4 CWC25 UNC45B LYPD3 SHISA7 CLDN8 WDR37
TRA2A ALDH9A1 OR7C1 PCDHGA11 CIMAP1C TRIM27 SETDB1 MORN4 DOHH TNFSF13B H1-8 HSPH1 UBR3 CREBBP BTAF1 PPAN TUBD1 NRCAM CLEC7A USF3 SIRT7 ART3 RAC3 HEATR1 FAM135B
RIPOR2 NXPE2 NLGN2 HIVEP2 MYOT BACE2 UPF3A GAS2L1 NFYA PCDH19 NDUFB9 VPS72 SLC66A1 HOXD8 SMIM14 BLOC1S3 LGR6 PPP3R2 SRPX2 ZNF365 HELT USP22 RTKN2 SMC4 HNF4G
ITPA OIP5 TXNRD2 OR4Q3 GSDMA PCGF6 NDST4 SP4 POLK MAN2C1 C3orf18 DAB1 S100G GPR156 OR10S1 BTNL2 TCEAL6 ARPC5 CALHM4 DEF8 SMARCA1 UBXN2B CHCHD3 IMPG2 DPP4
AP1G2 ZBTB26 ANKRD33B KIF24 BAK1 ZMYM6 PLOD2 MARK3 SRSF7 TSPAN14 YAP1 NFXL1 PNMA2 FZD10 CNR1 SLC6A13 SAMD8 OR4B1 RPAP1 FOXI1 MED23 BCL2A1 RNF223 MBTPS2 SMURF2
RHPN1 PDE6A C16orf96 ETS2 TMED6 PSMD11 ZNF420 NR2C2 CTSA RPE MAN1A1 KNG1 CDH19 CCDC159 ZFAND5 PNP UGT2A1 CXCL12 ABR GNG12 GDA ABHD5 PIF1 ZKSCAN2 LYZL4
SEC11A OBP2B BAP1 TTPAL GSPT2 GSC2 UBE2E3 SLC22A4 ST7 SYNJ2BP RALGAPB PPRC1 CRELD1 RTN4IP1 AP3M2 CDC73 CDK13 WDR20 PTPMT1 LRRC3C IVNS1ABP TMEM240 NDUFC2 XIRP1 MCOLN1
DHX16 DDX59 CASQ1 GIMAP8 CHRD MMD TG TAF9 MRC1 SLITRK4 LYPD5 VPS54 PARVB AGBL3 VDR BPIFA3 ORC5 KPNA2 RAC1 FGF21 TBC1D19 WDR83 VCL MCHR1 SLC7A7
ORAI1 CACNG8 CHRM1 SPTLC3 REG1B HTR1A DOK3 FABP4 MICAL2 PSTPIP1 APOF SHOC2 TEAD4 NSG2 ADGRF4 TBK1 CCDC146 PITPNM2 HSPA1L EPHA7 FHL2 IGBP1 LPL GRXCR2 SYT17
IGF1R SLURP1 ABRA USP51 PTP4A3 CEP112 CPNE7 USP44 PPIG STYXL2 CYP1B1 SYCE1 UCHL3 MAP3K14 COL7A1 TEX22 ZDHHC18 DDB2 SLC13A2 KCNK16 ERN2 CRYBG3 IRAG2 CRACDL DCP1B
GCNT2 PRC1 PPIL1 FRAS1 KCNIP3 MRNIP CCNC NCBP2 ADD1 GDPD3 MELK CA7 PDSS2 PLEKHA2 PENK GALNT16 MOV10L1 NEURL1 SNAPC2 SMARCAD1 SLC35A5 ABCB11 MYO5B COL6A1 KLF13
CLK2 ARMC10 KCNG1 EIF5B UBQLN4 TTC5 RBPMS ABCB10 KRAS ACOT1 LAMP2 CRK UNC93A MIER1 HPGD TTC28 SGIP1 HSPG2 KCTD6 C4orf17 TFF1 SARS1 TAF6L AKAP7 AMDHD1
FGA WDR59 SLC41A1 GRIA1 RASL10A

Low expression (495):
ECI1, PPP1R14D, SOX21, DCUN1D1, TRMO, FCRL1, LCAT, HMG20B, C1orf198, TEN1, ACER2, OTUD7B, OXNAD1, SLC41A2, SFTPD, NUDT17, SH2B2, METTL15, NOX3, EDN3, PNPLA7, SDSL, GNAT3, SAXO4, NKAPL,
MRGPRF, GREB1, C10orf71, TGIF2, NPL, PLEKHA4, TMEM258, TSFM, RNF170, DNAJC12, CIMIP2B, CYP1A2, TMC5, GTF2A1L, PROX2, HOXD3, REL, CDK2AP1, TFB1M, EIF2S3, TRIM42, YIPF6, DPY19L2, ROBO4, PARP16,
FAM89A, ACTL9, STAT4, ZFP92, ITPKB, FBXO40, ANKRD33, CPXCR1, CEP85, TMEM154, TMIGD1, APAF1, TSGA10IP, DBH, HPS6, UBE2R2, SHBG, GAS2, SAMD15, CENPL, TNNI2, TMEM150B, PNPLA3, TCF23, SIAE,
RNASE6, UCP3, KLHL1, SP1, DELE1, KMT5A, FLNC, LRRK1, FOXD2, TTLL7, H1-2, ZNF326, IL9R, PTPN22, STARD6, FADD, PTPRCAP, NUMA1, ADGRG2, TAF7L, CYREN, ESRP2, TEX2, TTC24, CD36,
LRG1, PDCD1LG2, MTUS1, ATP6V1G3, EGFLAM, RRAS, WNT10B, SNX7, MYORG, PSMB3, CFAP119, PFDN2, WDR64, LITAF, AMMECR1L, DCPH1, SPG7, SEPTIN1, IGFBP2, FMC1, SLFN12L, TAF1C, TMEM97, AFP, ZDHHC12,
C2CD3, OCA2, CHRM2, DGKK, SLC3A1, GPLD1, SLC29A4, CSRP3, PIM3, FCGBP, ANGPT2, FANCA, LNPK, LRRC39, IMPG1, PRSS36, HTR4, CFAP52, DNM3, SH2D3C, MRPL54, GPR87, EEA1, GJD2, NKAIN1,
AGTR2, HERC6, CYP4F2, TAOK2, UBAC1, LEPR, NAIF1, DOCK7, CDKN1B, KIF26B, HAS3, INSM2, ROMO1, ARL6IP6, LTB4R, NKPD1, CRISP1, ITK, LRRC32, GPAM, NUDT12, PHF10, EFEMP1, GGACT, ACTA1,
KCNA10, SLCO4A1, IL21, EDF1, BDH2, VAMP8, CETN1, ARID4B, TMEM59L, IL33, ESPNL, MTMR2, LCP1, PCIF1, GANC, DMC1, RNASE2, UPP1, TSEN2, ZNF322, OPA3, IGFALS, ANO10, G6PC3, SOAT2,
SHH, COL4A4, ELOA, ALS2CL, RCBTB1, CCL20, HES6, RANBP10, SNX9, MCM5, M6PR, TNS3, PSEN2, PSKH1, PLEKHS1, F5, LNX1, DUSP28, POPDC2, EFCAB9, MZT1, ADGRG3, LRRC75B, SHPRH, ACAP1,
ANXA10, KRT34, CHDH, PTRHD1, LAMB3, NMUR1, FLII, CCR7, TPD52L3, CFAP276, FETUB, KLB, TMEM208, ZFAND1, DTX3L, FAT1, TEX11, KCNRG, SCEL, IDI1, VSIG1, NR1I3, ITGA6, GCK, OR2V2,
OASL, FOLR1, TATDN2, CYSRT1, POLL, TBXT, GPR151, CD209, NDUFV3, SALL2, TMEM252, IFNG, VARS2, POU2AF1, TGFBR3, PAQR7, ADGRE1, FGFBP3, HSPB6, ABHD10, MAST4, CDH20, STAP2, KCTD18, UTP11,
AEN, ARHGAP24, ZNF280B, WDFY2, ADCYAP1, CLTB, UBXN1, ATP2A3, CLEC18B, CATSPER2, MGAT2, ELK3, TPCN1, SHISAL2B, NFKBIB, SYAP1, EAF1, IL12B, FAM124B, CCDC33, SCX, CYP2S1, IZUMO3, EXTL2, YARS1,
BRAT1, TNFSF12, BPHL, PGAP6, PGM3, SELENON, CDH22, BORCS8, HPS3, EI24, SPIRE2, CDCP2, DEF6, PXN, ALX1, TMEM204, ADTRP, C1QTNF12, ACBD6, GCGR, SMIM19, TRIM65, ALKBH5, PSME2, DNAJC21,
PGF, SLC6A9, PRICKLE3, CLPSL2, PRR15, DHTKD1, FOXR2, FNDC10, PRODH2, DENND2C, UBE2Q1, CXCR6, ATG2A, SLC39A8, SEPTIN6, STPG4, FZD9, RPS13, SPINK5, GSTO2, MAPKAPK2, OLIG2, SLC9D1, PIGW, TSPAN12,
HOXA9, CLEC6A, ZCCHC2, SNIP1, SERPINH1, GRHPR, RABL2A, SLC4A2, CCT3, ANGPTL1, ADAMTS14, RND1, OARD1, IFITM5, CECR2, NLRC3, FAM163A, ABCC10, SNCG, AZGP1, PLA2G5, CCDC22, UNC13C, FBF1, CRYBB1,
ADPRHL1, TIMP4, WRAP53, BHLHA9, MOAP1, AMPD2, DRAM2, LATS1, CBLN1, CROT, KRT8, SHARPIN, NOTUM, CA5B, ANAPC11, GHR, RHBDL2, RBKS, DLX5, YWHAB, PRPH, TXNL4A, HECW1, CDHR5, ST6GALNAC1,
MRGPRX1, MAMDC2, DGCR2, SMG9, FZD5, LCMT2, PRR29, SASH3, SLC7A10, BOLA3, BCL9L, HS6ST1, MAP7D3, LAMTOR2, PLSCR3, LAX1, AP5Z1, HORMAD2, GEMIN7, MRM1, OPTN, PRKD1, SMYD1, ZNF358, RBM8A,
SYTL1, PCTP, NCS1, UBE2B, PLK1, SAMD10, WDR44, TNNT3, GOLT1B, ASIC5, KCNJ10, KLK8, PAX4, JADE1, RERE, MOB2, MAFG, ELMOD2, GGCT, MPHOSPH6, TIE1, DDX51, HSPA12B, MME, CIT,
RMI1, DYDC1, UACA, ZFP36L2, PLXNA1, DDI2, RAD1, CCDC8, ELOVL1, LRRCC1, CDYL, TNFRSF21, KCNN3, SPDYA, BORCS6, SPAG9, ULK4, ANTXR1, ETFA, PLCD1, MED12, NPPC, IL12RB1, PMVK, TBC1D31,
PKLR, PHPT1, MAPKAPK3, RUNDC3B, ZNF711, OSBPL6, KCNJ14, NUPR2, ABCC4, ABCA1, ERAL1, DCP2, DSCC1, ALDH18A1, HEPH, SLA2, EIF4E3, LIG1, SLC25A33, CNOT4

Gene list: superficial stratum of TTe
